microRNA set: Nucleoplasm
Species: Rattus norvegicus
Database: miEAA, RNALocate mature

microRNAs (30):
- rno-let-7e-5p
- rno-miR-106b-5p
- rno-miR-125a-5p
- rno-miR-143-3p
- rno-miR-184
- rno-miR-185-5p
- rno-miR-18a-5p
- rno-miR-191a-5p
- rno-miR-196a-5p
- rno-miR-199a-3p
- rno-miR-21-5p
- rno-miR-214-3p
- rno-miR-22-3p
- rno-miR-222-3p
- rno-miR-23b-3p
- rno-miR-24-3p
- rno-miR-26a-5p
- rno-miR-301a-3p
- rno-miR-30a-5p
- rno-miR-30b-5p
- rno-miR-30c-5p
- rno-miR-30d-5p
- rno-miR-30e-5p
- rno-miR-326-3p
- rno-miR-327
- rno-miR-329-3p
- rno-miR-34b-5p
- rno-miR-34c-5p
- rno-miR-378a-3p
- rno-miR-450a-5p
